Thap2
Mus musculus, miEAA, NPInter mature

microRNAs (3):
mmu-miR-690 mmu-miR-743a-3p mmu-miR-743b-3p
